iModulon: SigE iModulon
Species: Bacillus subtilis 168
Database: iModulonDB, dataset modulome
Regulator: SigE
Category: Lifestyles
Overlap with the known regulon: precision 63%, recall 26%
Method: independent component analysis of an RNA expression compendium
Expression variance explained: 9.07%

Member genes:
- yaaH (BSU_00160): N-acetylglucosaminidase [Cell wall/membrane/envelope biogenesis]
- pdaB (BSU_01570): polysaccharide deacetylase [Carbohydrate transport and metabolism]
- putB (BSU_03200): proline dehydrogenase (L-proline, NAD) [Amino acid transport and metabolism]
- putC (BSU_03210): 1-pyrroline-5-carboxylate dehydrogenase [Energy production and conversion]
- yckD (BSU_03400): unknown [Function unknown]
- yczN (BSU_03789): unknown
- gdh (BSU_03930): glucose 1-dehydrogenase (NAD) [Lipid transport and metabolism]
- ydcC (BSU_04630): unknown [Cell wall/membrane/envelope biogenesis]
- cotJA (BSU_06890): unknown [Function unknown]
- cotJB (BSU_06900): unknown [Function unknown]
- cotJC (BSU_06910): putative manganese catalase [Inorganic ion transport and metabolism]
- yflJ (BSU_07660): unknown [Function unknown]
- prkA (BSU_08970): putative serine protein kinase [Signal transduction]
- yhbH (BSU_08980): unknown [Function unknown]
- spoVR (BSU_09400): unknown [Function unknown]
- yheD (BSU_09770): ATP-binding spore coat protein [Coenzyme transport and metabolism]
- yheC (BSU_09780): ATP-binding spore coat protein [Coenzyme transport and metabolism]
- yhaX (BSU_09830): spore coat protein [Function unknown]
- yhfM (BSU_10280): unknown [Function unknown]
- yhxC (BSU_10400): unknown
- asnO (BSU_10790): asparagine synthase (glutamine-hydrolysing) [Amino acid transport and metabolism]
- yitE (BSU_10960): unknown [Function unknown]
- cotO (BSU_11730): spore coat morphogenetic protein [Function unknown]
- yjzK (BSU_11799): unknown
- yjdH (BSU_12050): unknown
- yjfA (BSU_12110): unknown [Function unknown]
- yjmC (BSU_12320): unknown [Energy production and conversion]
- yknT (BSU_14250): spore coat protein [Function unknown]
- ykzV (BSU_14569): unknown
- BSU_14568: putative antitoxin
- yloB (BSU_15650): ATP-driven Ca2+ pump [Inorganic ion transport and metabolism]
- cotE (BSU_17030): spore coat morphogenetic protein [Function unknown]
- ymaF (BSU_17320): unknown [Function unknown]
- yndA (BSU_17720): unknown [Function unknown]
- yngJ (BSU_18260): 3-methylbutanoyl-CoA dehydrogenase [Lipid transport and metabolism]
- BSU_18596: conserved hypothetical protein
- yozN (BSU_19270): unknown [Function unknown]
- sqhC (BSU_19320): squalene-hopene cyclase [Lipid transport and metabolism]
- sodF (BSU_19330): superoxide dismutase [Inorganic ion transport and metabolism]
- yokU (BSU_19689): unknown [Function unknown]
- yodP (BSU_19700): beta-lysine acetyltransferase [Transcription]
- yodQ (BSU_19710): putative deacylase [Amino acid transport and metabolism]
- yodS (BSU_19730): unknown [Lipid transport and metabolism]
- yodT (BSU_19740): unknown [Coenzyme transport and metabolism]
- sspC (BSU_19950): small acid-soluble spore protein (minor alpha/beta-type SASP)
- yozP (BSU_21310): unknown
- spoIVA (BSU_22800): ATPase, basement layer protein for spore coat assembly [Function unknown]
- ypzH (BSU_22849): unknown [Function unknown]
- spmB (BSU_23170): spore maturation protein (spore core dehydratation) [Function unknown]
- spmA (BSU_23180): spore maturation protein (spore core dehydratation) [Function unknown]
- dacB (BSU_23190): penicillin-binding protein 5*, D-alanyl-D-alanine carboxypeptidase [Cell wall/membrane/envelope biogenesis]
- dacF (BSU_23480): penicillin-binding protein I, D-alanyl-D-alanine carboxypeptidase [Cell wall/membrane/envelope biogenesis]
- spoIIIAH (BSU_24360): part of the transmembrane channel linking the mother cell and the forespore [Function unknown]
- spoIIIAG (BSU_24370): component of a type III secretion system [Function unknown]
- spoIIIAF (BSU_24380): component of a type III secretion system [Function unknown]
- spoIIIAE (BSU_24390): component of a type III secretion system [Function unknown]
- spoIIIAD (BSU_24400): component of a type III secretion system [Function unknown]
- spoIIIAC (BSU_24410): component of a type III secretion system [Function unknown]
- spoIIIAB (BSU_24420): component of a type III secretion system [Function unknown]
- spoIIIAA (BSU_24430): AAA protease [Function unknown]
- yqhV (BSU_24440): unknown [Function unknown]
- tasA (BSU_24620): major component of biofilm matrix [Function unknown]
- yqfC (BSU_25360): unknown [Function unknown]
- spoIIP (BSU_25530): cell wall hydrolase [Cell wall/membrane/envelope biogenesis]
- comER (BSU_25600): putative pyrroline-5-carboxylate reductase [Amino acid transport and metabolism]
- cypA (BSU_26740): cytochrome P450-like enzyme
- yraF (BSU_26960): unknown [Cell wall/membrane/envelope biogenesis]
- glnQ (BSU_27430): glutamine [SW|ABC transporter ](ATP-binding protein)
- glnH (BSU_27440): glutamine [SW|ABC transporter] (binding protein) [Amino acid transport and metabolism]
- glnM (BSU_27450): glutamine [SW|ABC transporter] (membrane protein) [Inorganic ion transport and metabolism]
- glnP (BSU_27460): glutamine [SW|ABC transporter] (membrane protein) [Inorganic ion transport and metabolism]
- safA (BSU_27840): morphogenetic protein [Cell wall/membrane/envelope biogenesis]
- spoIVFB (BSU_27970): intramembrane metalloprotease [Function unknown]
- spoIVFA (BSU_27980): inhibitor of [[protein|8801B095C2CE36F3E0B9DBBF489FFB217087DC0A]] metalloprotease [Cell wall/membrane/envelope biogenesis]
- ysxE (BSU_28100): inner spore coat protein [Function unknown]
- spoVID (BSU_28110): spore coat morphogenetic protein [Cell wall/membrane/envelope biogenesis]
- lonB (BSU_28210): Lon-like ATP-dependent protease [Replication, recombination and repair]
- gerM (BSU_28380): SpoIIQ recruitment factor [Function unknown]
- ytvI (BSU_29160): sporulation protein [Function unknown]
- gerW (BSU_29500): germination protein [Function unknown]
- ytfI (BSU_29510): sporulation protein [Function unknown]
- glgA (BSU_30950): glycogen synthase (ADPGlc) [Carbohydrate transport and metabolism]
- glgD (BSU_30960): glucose-1-phosphate adenylyltransferase [Carbohydrate transport and metabolism]
- glgB (BSU_30980): 1,4-alpha-glucan branching enzyme [Carbohydrate transport and metabolism]
- yutG (BSU_32280): unknown [Lipid transport and metabolism]
- yuzL (BSU_32849): unknown
- spoIIID (BSU_36420): transcriptional regulator [Transcription]
- usd (BSU_36430): putative [[protein|90DCE4F286D2C151D8BDBF0E024E6BBEC94E2397]] leader peptide
- spoIIQ (BSU_36550): part of the transmembrane channel linking the mother cell and the forespore [Cell wall/membrane/envelope biogenesis]
- BSU_36575: hypothetical protein
- sboA (BSU_37350): subtilosin A
- rsfA (BSU_37620): regulator of SigF activity [Transcription]
- gerQ (BSU_37920): spore coat protein [Function unknown]
- sacT (BSU_38070): transcriptional antiterminator [Transcription]
- ywcI (BSU_38080): unknown
- cotF (BSU_40530): spore coat protein [Cell wall/membrane/envelope biogenesis]
- yyaC (BSU_40950): sporulation protein [Function unknown]
